Organism: Homo sapiens
Source: Harmonizome dataset GeneRIF Biological Term Annotations
Set type: biological term
Association: gene-biological term associations from literature-supported statements describing functions of genes
Measurement: association by literature curation

Genes (1148):
A2M AADAC AAGAB AARS1 ABAT ABCA1 ABCA12 ABCA3 ABCB11 ABCC2 ABCC6 ABCD1 ABCG1 ABHD2 ABHD5 ABL1 ACAD8 ACAD9 ACADM ACADS ACADSB ACADVL ACAT1 ACE ACE2
ACO1 ACOX1 ACP5 ACTN3 ACY1 ADA ADAM17 ADAMTS13 ADH5 ADIPOQ ADIPOR1 ADK ADORA1 ADSL AFP AGO3 AHCY AHR AHSG AIFM1 AIP AIRE AK2 AKR1C1 AKR1C3
AKR1C4 AKR1D1 AKT1 ALAS1 ALDH2 ALDH3A2 ALDH4A1 ALDH5A1 ALDH7A1 ALG1 ALG11 ALG12 ALG6 ALG8 ALG9 ALPL ALX3 AMACR AMH AMPD1 AMPD3 AMPH ANGPTL3 ANGPTL4 ANO5
ANOS1 ANXA1 ANXA2 AOC3 AP3B1 APAF1 APC APEX1 APOA1 APOA5 APOB APOE APOM APP APRT AQP3 AR ARAP3 ARG1 ARID1A ARMS2 ARNT ARX ASAH1 ASL
ASNS ATF4 ATIC ATM ATP13A2 ATP2A2 ATP5PF ATP7A ATP8B1 ATR AURKB AXIN1 AXL B4GALT1 BAAT BACE1 BANF1 BARD1 BAX BCHE BCL2 BCL2L1 BCL2L11 BCR BCS1L
BDNF BECN1 BID BLM BLNK BMPR1A BOLA3 BRAF BRCA1 BRCA2 BTD BTK BUB1B C1QA C1QC C2 C3 C4A C4B C5 C6 C7 CA2 CA5A CACNA1A
CAMP CAPN3 CARD11 CARD9 CARTPT CASP6 CASP8 CASR CAV1 CAV3 CAVIN1 CBLB CBLIF CBR4 CBS CBX5 CCDC22 CCKAR CCL18 CCL2 CCNA2 CCNG1 CCR5 CD14 CD19
CD1A CD207 CD24 CD247 CD27 CD36 CD3D CD3E CD3G CD4 CD40LG CD47 CD55 CD59 CD81 CDH1 CDH4 CDH5 CDIPT CDK1 CDK2 CDK6 CDKL5 CDKN1A CDKN1B
CDKN2A CEBPA CEBPE CEBPG CELA3B CENPW CETP CFH CFHR1 CFHR3 CFI CFL1 CFP CFTR CHD7 CHEK1 CHEK2 CHIT1 CHL1 CHN2 CHPF CHRNA3 CHRNE CHST3 CHUK
CITED1 CLCN3 CLCN5 CLCN7 CLDN9 CLN6 CNKSR2 CNR1 COA8 COL6A1 COL6A2 COLQ COMT COQ10A COQ2 COQ4 COQ8A COX15 COX18 COX20 COXFA4 CPS1 CPT1A CPT1B CPT2
CR1 CRP CRTAP CSF2 CSF2RA CSMD3 CST3 CTLA4 CTSB CTSK CTSZ CUBN CX3CR1 CXCL12 CXCL8 CXCR3 CXCR4 CYB5A CYB5R3 CYBB CYP11A1 CYP11B1 CYP11B2 CYP17A1 CYP19A1
CYP21A1P CYP21A2 CYP24A1 CYP27B1 CYP2C19 CYP2D6 CYP2R1 CYP3A4 CYP7A1 CYP7B1 DBH DCK DDAH1 DDC DDX20 DEFB103B DEFB4A DFFA DFNA54 DGUOK DHFR DHODH DIABLO DIAPH1 DICER1
DIO2 DIP2B DKC1 DKK1 DLAT DLD DMD DMGDH DNASE1 DNASE1L3 DNMT3B DOCK8 DOK7 DOLK DPM2 DPP4 DPYD DPYS DRD2 DRD3 DSG1 DTNA DYSF ECE2 ECHS1
ECT2 EGF EGFR EIF2AK3 EIF3E EIF4E ELP1 EMD EME1 EMSY ENPP3 EOMES EPB42 EPO ERBB2 ERBB4 ERCC1 ERCC3 ERCC4 ESR1 ETFA ETFB ETFDH EVI5 EXO1
EZH2 F10 F11 F12 F13A1 F13B F2 F2R F5 F7 F8 F9 FAAH FADD FADS2 FANCD2 FANCL FAR1 FAS FASLG FASTKD2 FBN1 FBP1 FBXW7 FCGR2A
FCGR3B FCN1 FCN2 FCN3 FECH FERMT3 FEZ1 FGA FGF23 FGF8 FGFR1 FH FKBP14 FLCN FLG FLT4 FOLR1 FOXN1 FOXO1 FOXO3 FOXP3 FOXRED1 FREM1 FSHB FSHR
FTCD FTO FUT2 FXN G6PC1 G6PC3 G6PD GAA GAB3 GABBR1 GABPB1 GABRA1 GALC GALK1 GALNS GALT GAMT GATA2 GATA3 GATA4 GBA1 GBE1 GC GCDH GCH1
GCK GCLC GDF6 GEMIN2 GFM2 GGCX GGT1 GH1 GHR GHRH GHRHR GHRL GHSR GK GLA GLI2 GLRX5 GLUL GLYCTK GMDS GNAS GNRH1 GORAB GOT1 GP6
GPI GPIHBP1 GPX1 GPX2 GSN GSR GSS GSTM1 GSTO1 GSTP1 GSTT1 GYS1 H2BC21 H6PD HADH HADHA HADHB HAMP HAX1 HBA1 HBA2 HBB HBEGF HCRT HCRTR1
HESX1 HFE HIBCH HIF1A HIF1AN HK1 HLA-B HLA-DQB1 HLA-DRB1 HLCS HMGA2 HMGCL HMOX1 HNF1A HNF4A HOXA9 HP HPRT1 HSD11B1 HSD11B2 HSD17B10 HSD17B12 HSD17B3 HSD17B4 HSD17B8
HSD3B1 HSD3B2 HSD3B7 HSPA1B HSPD1 HTATIP2 HTRA2 HTT HYAL1 IAPP ICOS ID4 IDS IFIH1 IFNA2 IFNG IFNGR1 IFNGR2 IGF1 IGF1R IGFALS IGFBP3 IGFBP4 IGHA1 IGSF1
IKBKB IKBKG IKZF1 IL10 IL10RA IL10RB IL12B IL12RB1 IL13 IL15 IL18 IL1B IL1R2 IL1RN IL2 IL21 IL21R IL2RA IL36RN IL6 IL9R IMMT INO80 INS INSR
IRAK4 IREB2 ISCU ITGA2B ITGA7 ITGAL ITGAM ITGB2 ITGB3 ITGB6 ITK ITPA ITPR1 IYD JAK3 JAM3 JPH2 KCNH2 KCNJ1 KCNJ11 KCNK2 KCNQ2 KIF1C KIF2A KIT
KL KLF15 KLF2 KLHDC8B KLKB1 KLRK1 KRAS KSR2 KTN1 L2HGDH LAMA2 LAMB2 LAMP2 LBR LCAT LCK LCN2 LCT LDHB LDHC LDHD LDLR LEP LEPR LHCGR
LHX2 LHX3 LHX4 LIAS LILRA3 LIN7B LIPA LIPC LMAN1 LMNA LMO2 LOC647275 LONP1 LPIN1 LPL LRBA LRP2 LRP2BP LRPPRC LTBR LYRM4 MAD2L1 MAGT1 MAN1B1 MAOA
MAP3K11 MAPK14 MAPKAPK2 MAPT MASP2 MAT1A MBL2 MC1R MC2R MC4R MCCC1 MCCC2 MCFD2 MCM4 MCM7 MDH2 MDM2 MECP2 MEF2C MFN2 MGAT5 MGMT MGP MICA MKRN3
MLH1 MLYCD MMP9 MOCS1 MOCS2 MORF4L1 MPO MRAP MRE11 MRPL44 MS4A1 MSH2 MSH3 MSH5 MSH6 MSRB3 MSTN MT-ATP6 MT-CO1 MT-CYB MT-ND1 MT-ND3 MT-ND5 MT-ND6 MT-TA
MT-TL1 MTAP MTHFD1 MTHFD1L MTHFR MTO1 MTOR MTR MTTP MUC5AC MUS81 MUSK MVK MYC MYD88 MYH10 MYO6 NADK2 NADSYN1 NAGA NAGS NAMPT NAT2 NBN NCAM1
NCF1 NCF1C NCOA3 NCOA5 NDE1 NDRG1 NDUFA1 NDUFA11 NDUFAF2 NDUFB3 NDUFB9 NDUFS1 NDUFS2 NDUFS4 NDUFS6 NDUFS7 NDUFV1 NEFH NEK4 NEUROG3 NF1 NF2 NFE2L2 NFKB1 NFKB2
NFKBIA NFU1 NHEJ1 NIPBL NKPD1 NLRP3 NOD2 NOLC1 NOS2 NOS3 NOX4 NPAP1 NPC1 NPHP1 NPM1 NPPA NPPB NQO1 NR0B1 NR1H4 NR2C2 NR5A1 NSD2 NSUN2 NT5E
NTRK1 NTRK2 NUBPL NUDT1 NUTF2 NYX OCLN OCRL OGDH OGG1 OPA1 ORAI1 OTC OTX2 OXCT1 PADI4 PAFAH1B1 PAFAH1B2 PAH PANK1 PANK2 PAPPA PARK7 PARL PARP1
PC PCAT1 PCBP1 PCNT PCSK1 PCSK9 PDHA1 PDHB PDHX PDLIM2 PDSS1 PDSS2 PEBP1 PEMT PEPD PET100 PEX13 PEX26 PF4 PFKFB3 PGAM1 PGK1 PGM1 PGM3 PHB1
PHGDH PHKA1 PHKA2 PIGM PIGO PIGV PIK3CA PIK3CB PINK1 PITX1 PKD1 PKD2 PKLR PKP2 PLA2G4A PLA2G7 PLAAT3 PLAT PLCE1 PLCG1 PLEC PLG PLOD2 PLOD3 PLTP
PML PMM1 PMP22 PMS2 PNLIP PNP PNPLA2 PNPLA3 PNPO PNPT1 POLB POLE POLI POMC POMK PON1 PON2 POR POU1F1 PPARA PPARD PPARG PPARGC1A PPP3CA PPP4R1
PPT1 PRDM1 PRDX4 PREPL PRF1 PRKAA1 PRKAB1 PRKAR1A PRKCA PRKCD PRKCQ PRKCSH PRKDC PRKN PRL PROC PROKR2 PROP1 PROS1 PROZ PRSS57 PRTN3 PSAT1 PSPH PTEN
PTGS1 PTGS2 PTK2 PTPA PTPN1 PTPN2 PTPN22 PTPN6 PTS PTX3 PYGL PYGM PYY RAB27B RAC1 RAD51 RAD51C RAG1 RAG2 RAN RAP1A RAPGEF3 RAPGEF4 RAPSN RB1
RB1CC1 RBCK1 RBM28 RBM8A RELA RELN RET RFT1 RFXAP RGS16 RHOA RHOH RIN2 RIPK1 RMRP RNASEH2B RORA RPS19 RTN3 RUNX1 RYR1 S100A12 SAA1 SATB1 SCARB1
SCD SCO2 SCT SDHA SDHB SDHC SECISBP2 SELENOP SELENOS SELP SELPLG SERPINA1 SERPINA3 SERPINA6 SERPINA7 SERPINB7 SERPINC1 SERPINE1 SERPINF2 SERPING1 SFRP5 SFTPA2 SFTPB SFTPC SGCE
SH2D1A SHBG SHH SHOX SI SIM1 SIRT1 SKI SLC11A1 SLC11A2 SLC12A2 SLC19A1 SLC19A2 SLC19A3 SLC22A5 SLC25A1 SLC25A13 SLC25A14 SLC25A20 SLC25A3 SLC25A32 SLC27A4 SLC27A5 SLC29A1 SLC2A1
SLC2A10 SLC2A4 SLC30A2 SLC35C1 SLC39A4 SLC41A1 SLC44A1 SLC4A1 SLC6A3 SLC6A4 SLC6A6 SLC6A8 SLCO1B1 SMAD3 SMAD4 SMAD7 SMARCAL1 SMC3 SMN2 SMPD1 SMUG1 SNCA SNTB2 SOCS2 SOD1
SOD2 SOS2 SOX2 SOX3 SPARC SPI1 SPINK1 SPINK5 SPP1 SPR SPTAN1 SRD5A1 SRD5A2 SRSF1 SRSF2 ST3GAL5 STAT1 STAT3 STAT5B STIM1 STK11 STK4 STN1 STOM STOML2
STRADA STS SUCLA2 SUCNR1 SUMF1 SUOX SURF1 TACO1 TACR1 TACR3 TALDO1 TAP1 TAPBP TARDBP TASP1 TBC1D10C TBX19 TBX21 TBXA2R TCF3 TCN1 TCN2 TDP1 TERC TERT
TF TFB1M TFEB TFPI TFR2 TFRC TG TGFB1 TGFB3 TGM1 TGM3 TH TICAM1 TK2 TLE5 TLR1 TLR2 TLR3 TLR9 TMCO1 TMEM192 TMEM70 TMLHE TMPRSS6 TNF
TNFRSF10B TNFRSF11B TNFRSF13B TNFSF10 TNFSF11 TNFSF13 TNFSF13B TOP1 TOPBP1 TP53 TP63 TPH1 TPH2 TPI1 TPMT TPO TPP1 TPSAB1 TPSB2 TRAF6 TREX1 TRH TRMT10A TRPC6 TRPM6
TRPM7 TSFM TSHR TTC7A TTPA TUBA1B TUFM TXNIP TXNRD2 TYK2 TYMP TYMS UBE2A UBE3B UBR1 UCHL1 UCP3 UGT1A UGT1A1 UNC93B1 UPB1 USP15 USP18 VASP VCAM1
VDR VEGFA VHL VKORC1 VLDLR VPS33B VRK1 VWF WAS WIPF1 WNK1 WNT5A WNT7A WRN XBP1 XDH XIAP XPO6 XRCC5 YWHAZ ZAP70 ZMPSTE24 ZPR1

Set: deficiency
